Organism: Mus musculus
Source: Alliance of Genome Resources disease annotations
Evidence codes: IEA electronic annotation

Associated genes (1):
- Baat (bile acid-Coenzyme A: amino acid N-acyltransferase): implicated via orthology, IEA based on BAAT (Hsa)

Disease: familial hypercholanemia 3
A steroid inherited metabolic disorder characterized by onset of symptoms, including jaundice and failure to thrive, in early infancy that has material basis in homozygous or compound heterozygous mutation in the BAAT gene on chromosome 9q31.
Identifier: DOID:0061180
Synonyms: BAAT-RELATED CONDITION; BACD1; BILE ACID CONJUGATION DEFECT 1; FHCA3; Hypercholanemia, familial 3
Parent terms: is a autosomal recessive disease; is a Avitaminosis; is a Familial Hypercholanemia
